# Regulation of Wnt/B-catenin Signaling by Small Molecule Compounds

Organism: Homo sapiens
Source: miEAA, miRPathDB WikiPathways mature

microRNAs (8):
hsa-miR-942-5p, hsa-miR-155-5p, hsa-miR-452-5p, hsa-miR-744-5p, hsa-miR-34c-3p, hsa-miR-142-3p, hsa-miR-204-5p, hsa-miR-148a-3p
